Disease: Bardet-Biedl syndrome 22
Species: Homo sapiens
Database: Alliance of Genome Resources disease annotations
Description: A Bardet-Biedl syndrome that is retinitis pigmentosa, obesity, polydactyly, hypogonadism, and intellectual disability has material basis in compound heterozygous or homozygous mutation in the IFT74 gene on chromosome 9p21.
Identifier: DOID:0081011
Synonyms: BBS22
Parent terms: is a Bardet-Biedl syndrome
Evidence codes: IAGP association of genotype and phenotype

Associated genes (1):
- IFT74 (intraflagellar transport 74): implicated, IAGP
